# PMM2-CDG ORPHA:79318

Organism: Homo sapiens
Source: Enrichr library Orphanet Augmented 2021
Set type: genes associated with a disease
Resource: http://www.orphadata.org/

Genes (101):
ADM2 AEN ALG1 ALG3 AP1S3 BAIAP2L1 BRIX1 CHEK2 CLN6 DCAF13 DDX21 DDX27 DDX31 DDX55 DHX37 EIF3B ESPL1 FCF1 GINS4 GNL2 GNPNAT1 GRWD1 GTPBP4 HAUS8 HM13
IPO4 ISG20L2 KIF23 LRRC59 LRRC8E LSG1 MESD METTL1 MOCOS MRPL3 MRRF MRTO4 MYO19 NANS NIP7 NOL10 NOM1 NOP14 NOP16 NOP2 NSUN2 NUP37 PDCD11 PDIA5 PIGW
PMM2 PNO1 POLR1B POLR1C POLR1G POP1 PPRC1 PRICKLE3 PRIM2 PTBP1 PTRH2 PUM3 PUS1 PUS7 QTRT2 RARS1 RCC1 RFT1 RFWD3 RRM2 SACK1G SCO1 SEC11A SEC23IP SEC24D
SHQ1 SLC1A5 SLC35F2 SLC50A1 SMAGP STT3A TARS1 TBL2 TGIF1 THG1L TLCD1 TMA16 TMEM39A TTF2 TUBA1C UGDH UMPS UTP14A UTP15 UTP6 WDR4 WDR43 WDR55 YARS2 ZNF526
ZNF587B
